# negative regulation of phosphoprotein phosphatase activity

Organism: Homo sapiens
Source: miEAA, miRPathDB GO Biological process mature

microRNAs (6):
- hsa-miR-505-5p
- hsa-miR-5681a
- hsa-miR-203a-3p
- hsa-miR-144-5p
- hsa-miR-451a
- hsa-miR-5011-5p
